Organism: Homo sapiens
Source: Enrichr library DisGeNET
Set type: genes associated with a disease
Resource: https://www.disgenet.org

Genes (22):
SMARCA4, OPN1LW, EP300, SMARCA2, SMOC1, CREBBP, MECP2, RECQL4, SHH, CREB1, PCBP4, KAT6B, SRCAP, IGFALS, EIF4E, ATRX, TWIST1, BMP2, ZEB2, PAG1, ENOSF1, TNC

Gene set: Rubinstein-Taybi Syndrome
